Organism: Mus musculus
Source: MSigDB 2026.2.Mm, GO biological process

Members (5):
Pml, B4galt1, Vdr, Bax, Cdkn2a

Gene list: GOBP_APOPTOTIC_PROCESS_INVOLVED_IN_MAMMARY_GLAND_INVOLUTION
apoptotic process involved in mammary gland involution
Exact source: GO:0060057
